# histone H2A acetyltransferase activity

Organism: Bos taurus
Source: Gene Ontology annotations
Aspect: molecular function
Evidence codes: IEA electronic annotation

Catalysis of the reaction: acetyl-CoA + histone H2A L-lysine = CoA + histone H2A N6-acetyl-L-lysine.

Genes annotated directly (3):
- ING3 (inhibitor of growth family member 3): contributes to, IEA
- KAT5 (lysine acetyltransferase 5): enables, IEA
- NAA40 (N-alpha-acetyltransferase 40, NatD catalytic subunit): enables, IEA

Identifier: GO:0043998
Synonyms: H2A histone acetylase activity; H2A histone acetyltransferase activity; H2A histone lysine N-acetyltransferase activity
Parent terms: is a histone acetyltransferase activity
Child terms with annotated genes: histone H2AK5 acetyltransferase activity (1)
